Organism: Homo sapiens
Source: Enrichr library Rummagene signatures
Set type: gene sets mined from supplementary tables of open-access papers
Resource: https://rummagene.com/

Labelled down (316):
PDHX, HLA-DRA, LIPT1, RINT1, HSPD1, LILRB5, UBE2N, ARHGDIB, EEIG1, NLGN4Y, HEY2, SETMAR, SLC16A10, SCG3, WFS1, PLD3, MT2A, RTL8C, SZRD1, SLC35A5, HDAC11, ERLIN1, GPAM, COX16, PPP1R21,
CTSK, CSRNP1, RLF, CCNG1, SPINT2, ZUP1, SOX8, ATP6V1A, CBX1, EEF1A2, AQP11, CHCHD7, TSPYL1, TBC1D16, SCNN1A, LILRA6, RTL8A, ZNF426, GTF2H5, NUMBL, ARFGAP2, ZNF106, IFITM3, LILRA1, GEMIN4,
KCTD2, ABCA7, MAP2K4, MRAP2, TRIM37, CAPN1, NPY, PATJ, GLTP, TSEN34, TSPAN6, MARCKS, RAB5IF, KIAA0319L, TCEANC2, IP6K1, TFE3, ACAA2, PRPH, MAP6D1, APOL1, MT1X, RHBDF1, SPAG1, CCDC24,
AKAP17BP, LILRA3, RAB24, SOD1, SPR, NECAP1, LILRB1, DEDD2, USP46, MEPCE, PEA15, ZFAND2B, SLC23A1, NPR1, CRMP1, APOL2, ZNF585A, SUSD1, CD63, FBXO9, MIDN, PHF11, SLC22A23, ASL, MRPS33,
PPIC, PINK1, STARD7, OLIG3, MAN1C1, DHRS7, ZIK1, INIP, ARAF, CSNK1D, IL15RA, MDN1, RPL7A, ASCC2, LILRA4, IFITM2, TUBB4B, GOLM1, REEP6, CCT7, SNRNP27, ZNF585B, MYDGF, DNAJC12, HSDL1,
ORAI1, PELO, BAIAP2L1, CSRP2, ZNF45, SNN, SAP30L, TNIP1, NLGN4X, ICOSLG, PLCL1, LIME1, AKR7A3, CARMIL1, TENT5C, FAM174B, CORO1B, AKAP17A, NSG1, SLC2A1, RAB11FIP3, PSAP, AKR7A2, TMEM175, AKR7L,
SEMA3B, SFXN2, HSPA1B, PSRC1, OSTM1, CARD10, TENT5B, NCBP3, FGF13, RASSF7, PICK1, CALM3, TICRR, RITA1, RPA3, NCDN, DDTL, GDF3, ATP5MC3, AKAP7, TRO, HHIPL2, SLC39A11, AMMECR1, GLRX5,
CHMP2B, PISD, SEC61A1, NMB, SDR39U1, PRCC, CANX, AURKAIP1, LILRA2, CSTF3, RAPGEF1, PAPSS2, AKR1D1, HCST, UBOX5, TMEM9B, HSPA8, PIM2, RET, METRNL, WDR1, AP1S2, RSRP1, ADORA2B, EDRF1,
PEBP1, ELF1, INSR, SLC26A11, SLC66A3, LILRB2, CD151, CATIP, RBPJ, PDIA4, AFF4, CD83, RIPOR2, EOLA1, BEX3, G3BP2, GNS, NEK6, CDAN1, GMDS, DDX17, PRKY, TMBIM6, TFIP11, SLC25A44,
ZNF672, TJP3, ADPRS, URGCP, MAPKAPK3, SLX4, BCL11B, OSBPL7, RNASET2, GCGR, LDLRAP1, NECTIN2, TSLIG3A, WHAMM, MAD2L2, ENTPD7, LRFN3, ACAD8, WWP2, TMSB10, TBL1Y, TSPYL6, HMOX2, PPM1F, PREP,
PLAAT3, ANKRD33, VPS35, IFITM1, SLC35A3, PBX1, OLFML3, GGT7, DCAKD, SPTY2D1, FASTKD5, EOLA2, EMC8, VEGFB, TRMT5, EPS8L1, CCDC167, MKNK2, G6PC3, TBC1D7, PPHLN1, NECAB1, KCTD10, CIB2, DDT,
TMEM254, SMPD1, ALDH3A2, LPCAT1, CNIH4, POLR1F, EHD1, PLIN3, ABHD5, KPNB1, TBL1X, PDPN, RBM33, UBE2NL, SLC25A29, CIPC, C2CD2, WDFY1, ZNF317, N4BP1, CDH1, NAP1L3, ABITRAM, TOR3A, CFAP95,
EID2B, EDA, SNX11, PHLDA2, SAT1, KMT5B, RND3, PRKX, RTL8B, EDEM2, CTNNBIP1, PDE5A, NPEPPS, TEX14, SNX14, UGP2

Gene set: PMC4219743-pone.0111637.s001.xlsx-D DiffQ0 05common-Elements Only In miR-27 Down
Study: PMC4219743
